Coxsackievirus Infections
Rattus norvegicus, Rat Genome Database disease ontology annotations

A heterogeneous group of infections produced by coxsackieviruses, including HERPANGINA, aseptic meningitis (MENINGITIS, ASEPTIC), a common-cold-like syndrome, a non-paralytic poliomyelitis-like syndrome, epidemic pleurodynia (PLEURODYNIA, EPIDEMIC) and a serious MYOCARDITIS.

Identifier: DOID:9000220
Synonyms: Coxsackie Virus Infection; Coxsackievirus Infection; Coxsackie Virus Infections
Parent terms: is a Enterovirus Infections
Child terms with annotated genes: hand, foot and mouth disease (2)
Evidence codes: ISO sequence orthology

Genes annotated directly (13):
- Dnm1l (dynamin 1-like): ISO from CTD PMID:34365571
- Tnf (tumor necrosis factor): ISO from CTD PMID:25396421
- Pdcd1lg2 (programmed cell death 1 ligand 2): treatment, ISO PMID:30904424
- Slc22a3 (solute carrier family 22 member 3): ISO from CTD PMID:21641380
- Il6 (interleukin 6): ISO from CTD PMID:25396421
- Tnfsf9 (TNF superfamily member 9): ISO from CTD PMID:11745696
- Cd274 (CD274 molecule): treatment, ISO PMID:30904424
- Tnfsf8 (TNF superfamily member 8): ISO from CTD PMID:11745696
- Siva1 (SIVA1, apoptosis-inducing factor): ISO from CTD PMID:16683188
- Slc22a5 (solute carrier family 22 member 5): ISO from CTD PMID:21641380
- Slc22a4 (solute carrier family 22 member 4): ISO from CTD PMID:21641380
- Cd1d1 (CD1d1 molecule): ISO PMID:16817758
- Cast (calpastatin): ISO from CTD PMID:34365571

Further genes annotated to more specific terms (2):
Actb, Ren
